Neuron, Spinal cord
Homo sapiens, CellMarker 2.0

Cell Ontology: CL:0000540
Papers: Isolation of neural stem cells from the spinal cords of low temperature preserved abortuses. Journal of neuroscience methods 2006 (PMID 16682082) | Single-cell analysis reveals dynamic changes of neural cells in developing human spinal cord. EMBO reports 2021 (PMID 34605607)
Tissue: Spinal cord
Condition: normal

Marker genes (4):
- JPH4 (junctophilin 4): experiment (PMID 34605607)
- MAP2 (microtubule associated protein 2): experiment (PMID 16682082)
- RBFOX3 (RNA binding fox-1 homolog 3): experiment (PMID 34605607)
- SRRM4 (serine/arginine repetitive matrix 4): experiment (PMID 34605607)
